Gene list: DU145 PROSTATE TenPx28
Species: Homo sapiens
Database: Enrichr library CCLE Proteomics 2020
Set type: proteins with high abundance in a cell line or tissue by mass spectrometry
Resource: https://portals.broadinstitute.org/ccle

Genes (462):
HACL2 MST1R ORMDL1 IPCEF1 MOSPD3 SCFD1 RUSC1 TUSC3 NPLOC4 ZKSCAN2 DMAC2L CDCA4 RASAL2 L2HGDH TMEM267 COBL MUC16 FRMD6 COXFA4L3 PHYHD1 NKX2-1 ABCA2 ZFYVE16 PRKACG L1RE1
NOMO1 ACBD4 MAP2K5 ICA1 FAM199X MFF ID1 MINPP1 GPR107 PTPRM CCDC102A USP25 MYEF2 ALDH3B1 LRP5 SMOX CKB RIOX1 GUF1 PLOD2 DNASE1L1 ZDHHC4 PIGO PCDHGB5 CYSTM1
IGFBP1 SAV1 LSR DNAJB4 SDF2 DTD2 ABCD4 SGSH C19orf33 CBX6 TGM5 SEMA4B H3C15 TRIP10 CBR1 LIMCH1 CTSK TTC7A PROSER2 MAPK13 FRAS1 MGST2 MARCHF6 ATP2C2 NEK3
SLC39A1 NELFCD CACNB3 CLIC3 KCTD9 NEDD4L ARF6 ZFP37 RAB3B THEMIS PCDHB11 LACTB LTAP1 BACE1 TNKS LACTB2 ADD2 ATP2A2 MAP7 MCOLN3 CPD HACE1 RGS3 UBR3 EHBP1L1
GOLM2 MEF2B KLHL22 MGLL RABAC1 REXO1 PSEN1 TRIM23 TIAM1 KDF1 ADCY5 KCTD10 SLC75A1 MARVELD1 ABTB3 FZD6 TEAD1 CERS2 EPN2 NUDT7 OLFM2 TMX1 FCGR2B ZRANB3 VWA3B
UGDH CXADR NFE2L2 EFCAB7 LMO7 RAB31 GLS BCHE SH2D3A CYB5D2 GNG4 NUDT10 MLF1 FREM2 ASPH CCDC126 REEP3 CHD8 NUMB KANK2 PIK3R3 MBP BHLHE40 LPGAT1 DCAF4
PPP1R10 TMEM101 FADS3 DPY19L1 EPDR1 EFEMP1 RALGAPA1 C1orf116 TOR1AIP2 PALM2AKAP2 SYNPO EDIL3 PPP1R12A CNKSR1 RBP7 NELFA ABCC3 MUC1 OSMR SKAP2 CCDC92 IL18 DTX2 TJP2 MOB4
CTNNA1 ADAM9 HLTF BCAM PAWR ZNF319 NEK1 SHTN1 FAM9C CD14 CTSL KRT72 MAP4K5 TTC39C NXN TMEM259 WFS1 AGPAT2 DOCK5 SLC4A4 TTC7B AQP3 PDLIM2 TSPAN15 ANTXR1
ODF2L ERBIN CFL2 RNLS TMEM245 CDC42BPG KCTD21 RBMS2 CAVIN2 CCNDBP1 ARMC5 SH2D4A SSH3 S100A10 LEPROTL1 SRSF12 VEZT CHST14 FYCO1 ZFYVE27 LZTR1 VSIG10 DHRSX SCEL ESYT1
TMEM63B STAT3 SGCE REPS2 POMT1 RHPN2 CDA NELFB TENT4A SLC25A23 DSE TBC1D2 MERTK TLN1 DST SFN SMCR8 TSPYL2 SLC6A6 SLC66A3 ADAM15 CTNNA2 IL27RA CEMIP2 CCDC127
PRSS23 ZDHHC18 SHC1 CHMP1B CAV2 ABHD14A CTSV AHNAK2 TMOD3 NAPEPLD TAX1BP3 ELMO3 HSD3B7 AKAP5 BTN3A2 SFR1 SCAMP2 ZNF669 LRRC7 STRN3 PIBF1 NKD2 BCL3 IFT56 ENPP5
TMEM87A TRIM11 PIGS CDH3 CTNNAL1 LPCAT1 ARHGEF37 SYNGR3 TECR LAYN LRP12 ITGA3 UNC93B1 FGD6 BTBD9 PRORP SLC25A36 FAM241B ARHGAP5 HCFC2 PHLDB2 CDC50A MGAT2 ERG28 ACTN1
NICOL1 PTPRG MELTF GOLM1 VAPA CARMIL1 BCL6 PNMA2 PALS1 PCDHGB3 FMO5 ARL6IP5 RAB13 NLGN4X ZNF747 OCLN NAA20 DKK1 PNMA1 GNG10 TRAM1 GRAMD1B SIPA1L1 MAN2B2 ARHGAP29
SLC35B2 CTSB MPZL1 FBP2 TM7SF2 DBNDD1 ICAM1 KISS1 KLHDC2 MEGF9 KLHL41 MYO1C TXNRD2 STRIP2 CLCN2 DMAC2 NEU1 PEX10 ATP11B HEATR5A FANCF NNMT ZNF839 CNTLN ANKRD2
NCEH1 UPP1 KANK4 PSAP CDKN2A NIPA1 GLG1 MPRIP ADGRG6 MYO5C CYP24A1 BCL2L13 ENDOV SACK1A ANGEL1 TOPORS CD79A SUSD2 WASHC2A SLC25A21 DDX3Y STX18 FADS2 BOLA1 HIBADH
SNX10 IRAK3 ATPSCKMT HNRNPM SH2D5 TYMP FMN2 BAIAP2L1 AGRN EXD2 EFHD2 CGN RSPRY1 BAZ1A MYORG FEZ2 PTPN1 CPM PARD6G TSTD1 EEF1A2 FAM177A1 AFDN NPTN CD4
PLEKHG2 PDZD8 PCNX1 PLEC ZNF185 PLLP CASP5 MICAL3 TMEM184B SSX2IP TDRKH GSTT1 JTB MICB NPC1 FLOT2 LMBRD2 GRAMD2B ARHGEF10 RPRD1A SNTB2 TSPO FBXL2 MPDU1 PHOX2B
DSG2 CCDC85B GJC1 GAS6 CDCP1 SLC61A1 TJP1 BLTP2 NEDD4 ZNF687 FLOT1 CHST3 WWC1 C19orf53 DNAJB12 NUBPL MAPT PRSS57 COX7A2L F11R PTPRF MYOF DMAC1 PEX13 TMEM14C
SUSD6 GALNT13 RPUSD4 PIP TPGS1 ANXA3 PLCL1 TVP23C SEPTIN10 AMDHD1 KLK5 YPEL5
